# Klf3 (Kruppel-like transcription factor 3 (basic))

Organism: Mus musculus
Source: DoRothEA
Confidence scale: A (highest, curated) to E (lowest, predicted from motifs or co-expression)

Confidence C, positive mode of regulation (13):
Arhgap5, Strbp, Add3, Trio, Cast, Myo5a, Tspan12, Btbd3, Kcnk1, Stxbp6, Gng12, Mecom, Cachd1
